# PD217776

Organism: Homo sapiens
Source: Probes & Drugs

Targets (6):
- GPR35 (G protein-coupled receptor 35): cellular pActivity 4.88
- KDM4E (lysine demethylase 4E): biochemical pActivity 4.8
- CYP1A2 (cytochrome P450 family 1 subfamily A member 2): biochemical pActivity 7.6
- RORC (RAR related orphan receptor C): biochemical pActivity 5.5
- CYP2C9 (cytochrome P450 family 2 subfamily C member 9): biochemical pActivity 8.25
- ALDH1A1 (aldehyde dehydrogenase 1 family member A1): biochemical pActivity 4.4
